microRNA set: HCV
Species: Homo sapiens
Database: miEAA, MNDR precursor

microRNAs (3):
hsa-mir-21, hsa-let-7b, hsa-mir-122
